GO term: myo-inositol:proton symporter activity
Species: Sus scrofa
Database: Gene Ontology annotations
Description: Enables the transfer of a solute or solutes from one side of a membrane to the other according to the reaction: myo-inositol(out) + H+(out) = myo-inositol(in) + H+(in).
Identifier: GO:0005366
Synonyms: myo-inositol:hydrogen symporter activity
Parent terms: is a myo-inositol transmembrane transporter activity; is a solute:proton symporter activity
Aspect: molecular function
Evidence codes: IBA biological aspect of ancestor; IEA electronic annotation

Genes annotated directly (1):
- SLC2A13 (solute carrier family 2 member 13): enables, IBA; IEA
